Organism: Arabidopsis thaliana
Source: Gene Ontology annotations
Aspect: molecular function
Evidence codes: IMP mutant phenotype

Genes annotated directly (1):
- CHIA (chitinase A): enables, IMP PMID:24957336

GO term: lysozyme activity
Catalysis of the hydrolysis of the beta-(1->4) linkages between N-acetylmuramic acid and N-acetyl-D-glucosamine residues in a peptidoglycan.
Identifier: GO:0003796
Synonyms: 1,4-N-acetylmuramidase activity; mucopeptide glucohydrolase activity; mucopeptide N-acetylmuramoylhydrolase activity; muramidase activity; N,O-diacetylmuramidase activity
Parent terms: is a hydrolase activity, hydrolyzing O-glycosyl compounds; is a peptidoglycan muralytic activity
